# PANC-08-13

Organism: Homo sapiens
Source: Harmonizome dataset Sanger Dependency Map Cancer Cell Line Proteomics
Set type: cell line
Association: gene-cell line associations by differential expression of genes across cell lines
Measurement: protein expression by mass spectrometry

cell line derived from Pancreatic Carcinoma Tumour (Cell Model Passports, SIDM01136)

Higher abundance (98):
AASS ACAD8 ADAM1A AHDC1 AK3 ANXA4 APLP2 APOB APP ARF6 ARL6IP1 ARRB1 AVL9 C19orf47 C1orf52 CALB2 CHMP2B COTL1 CPM CRIM1 CSF3 DLST DYSF ECE1 EHD1
ENG ERAP2 ERC2 ESAM FOCAD FUT8 GDA GLS2 GPRC5A HADHA HMCES HMGA1 IL6ST ITGA2 ITM2B ITM2C L3HYPDH LASP1 LDLR LRP10 MCCC2 ME3 MGAT2 MTAP NEK9
NEMF NHERF2 NLN NME3 OCIAD2 PDLIM5 PLSCR3 PLXNB2 PNP PON3 PPM1F PPME1 PRSS23 PTK2 PTRH2 RAB5A RAC1 REEP5 RHOT2 RNF149 RNY3P9 RPL36AL SDCBP SIGMAR1 SLC1A1
SLC38A2 SNAP29 SNAPC4 SNX6 SPATS2L SPTLC2 SQSTM1 SSRP1 STRN3 SUPT16H SVIP TAX1BP3 TGM2 TMEM123 TMEM126A TMEM59 TMX1 TRAPPC4 TRMT1L UGGT1 VDAC3 WDR44 ZDHHC5

Lower abundance (96):
- ACOT13 (acyl-CoA thioesterase 13)
- ASH2L (ASH2 like, histone lysine methyltransferase complex subunit)
- ATF7IP (activating transcription factor 7 interacting protein)
- ATP9A (ATPase phospholipid transporting 9A)
- BAZ2A (bromodomain adjacent to zinc finger domain 2A)
- BNIP1 (BCL2 interacting protein 1)
- BOD1L1 (biorientation of chromosomes in cell division 1 like 1)
- BRD1 (bromodomain containing 1)
- BTD (biotinidase)
- CAMKMT (calmodulin-lysine N-methyltransferase)
- CCDC117 (coiled-coil domain containing 117)
- CCDC43 (coiled-coil domain containing 43)
- CDKAL1 (CDKAL1 threonylcarbamoyladenosine tRNA methylthiotransferase)
- CHAF1A (chromatin assembly factor 1 subunit A)
- COIL (coilin)
- COL7A1 (collagen type VII alpha 1 chain)
- COQ3 (coenzyme Q3, methyltransferase)
- COQ9 (coenzyme Q9)
- CREB5 (cAMP responsive element binding protein 5)
- CRNKL1 (crooked neck pre-mRNA splicing factor 1)
- CRTC2 (CREB regulated transcription coactivator 2)
- DDRGK1 (DDRGK domain containing 1)
- DNAJC15 (DnaJ heat shock protein family (Hsp40) member C15)
- DNAJC5 (DnaJ heat shock protein family (Hsp40) member C5)
- DNMT3B (DNA methyltransferase 3 beta)
- ELMO1 (engulfment and cell motility 1)
- FER1L4 (fer-1 like family member 4 (pseudogene))
- FILIP1 (filamin A interacting protein 1)
- FKBP10 (FKBP prolyl isomerase 10)
- FLRT3 (fibronectin leucine rich transmembrane protein 3)
- GPSM3 (G protein signaling modulator 3)
- GSTP1 (glutathione S-transferase pi 1)
- GTPBP3 (GTP binding protein 3, mitochondrial)
- HDDC2 (HD domain containing 2)
- IBA57 (iron-sulfur cluster assembly factor IBA57)
- KDM1A (lysine demethylase 1A)
- LDHB (lactate dehydrogenase B)
- MAP7D3 (MAP7 domain containing 3)
- MBD2 (methyl-CpG binding domain protein 2)
- MBP (myelin basic protein)
- MED18 (mediator complex subunit 18)
- MED20 (mediator complex subunit 20)
- MGME1 (mitochondrial genome maintenance exonuclease 1)
- MGMT (O-6-methylguanine-DNA methyltransferase)
- MIS12 (MIS12 kinetochore complex component)
- MSRB2 (methionine sulfoxide reductase B2)
- MUC1 (mucin 1, cell surface associated)
- NAGLU (N-acetyl-alpha-glucosaminidase)
- NRG1 (neuregulin 1)
- NSRP1 (nuclear speckle splicing regulatory protein 1)
- NUF2 (NUF2 component of NDC80 kinetochore complex)
- NUP88 (nucleoporin 88)
- OR4K3 (olfactory receptor family 4 subfamily K member 3 (gene/pseudogene))
- PHF14 (PHD finger protein 14)
- PIK3R1 (phosphoinositide-3-kinase regulatory subunit 1)
- PINX1 (PIN2 (TERF1) interacting telomerase inhibitor 1)
- PNKD (PNKD metallo-beta-lactamase domain containing)
- POLR2K (RNA polymerase II, I and III subunit K)
- PREX1 (phosphatidylinositol-3,4,5-trisphosphate dependent Rac exchange factor 1)
- PTER (phosphotriesterase related)
- PTK7 (protein tyrosine kinase 7 (inactive))
- PXMP2 (peroxisomal membrane protein 2)
- RAD9A (RAD9 checkpoint clamp component A)
- RBKS (ribokinase)
- RBM42 (RNA binding motif protein 42)
- RCOR1 (REST corepressor 1)
- RMND1 (required for meiotic nuclear division 1 homolog)
- RPL36A (ribosomal protein L36a)
- RREB1 (ras responsive element binding protein 1)
- SMIM8 (small integral membrane protein 8)
- SRBD1 (S1 RNA binding domain 1)
- SUZ12 (SUZ12 polycomb repressive complex 2 subunit)
- TAB2 (TGF-beta activated kinase 1 (MAP3K7) binding protein 2)
- TCF25 (TCF25 ribosome quality control complex subunit)
- TECPR2 (tectonin beta-propeller repeat containing 2)
- TGS1 (trimethylguanosine synthase 1)
- THOC7 (THO complex subunit 7)
- TIFA (TRAF interacting protein with forkhead associated domain)
- TMED1 (transmembrane p24 trafficking protein 1)
- TRIM24 (tripartite motif containing 24)
- TRIM4 (tripartite motif containing 4)
- TRIP4 (thyroid hormone receptor interactor 4)
- TRPC3 (transient receptor potential cation channel subfamily C member 3)
- TTC4 (tetratricopeptide repeat domain 4)
- TTI1 (TELO2 interacting protein 1)
- TUBAL3 (tubulin alpha like 3)
- TUBB8 (tubulin beta 8 class VIII)
- TUT1 (terminal uridylyl transferase 1, U6 snRNA-specific)
- TXN2 (thioredoxin 2)
- UCHL1 (ubiquitin C-terminal hydrolase L1)
- USF1 (upstream transcription factor 1)
- VEZF1 (vascular endothelial zinc finger 1)
- XAB2 (XPA binding protein 2)
- XPO5 (exportin 5)
- ZC3H18 (zinc finger CCCH-type containing 18)
- ZFTRAF1 (zinc finger TRAF-type and ring finger containing 1)

Link: https://cellmodelpassports.sanger.ac.uk/passports/SIDM01136
